# oligosaccharide catabolic process

Organism: Homo sapiens
Source: Harmonizome dataset GO Biological Process Annotations 2015
Set type: biological process

The chemical reactions and pathways resulting in the breakdown of oligosaccharides, molecules with between two and (about) 20 monosaccharide residues connected by glycosidic linkages. (Gene Ontology, GO_0009313)

Genes (8):
NEU2, GM2A, CTBS, NEU1, NEU3, NEU4, HEXB, TREH

Link: http://amigo.geneontology.org/amigo/term/GO:0009313
